Gene list: SW480_LARGE_INTESTINE
Species: Homo sapiens
Database: Harmonizome dataset CCLE Cell Line Proteomics
Description: Colon Adenocarcinoma cell line (Cancer Cell Line Encyclopedia)
Link: https://depmap.org/portal/cell_line/SW480_LARGE_INTESTINE
Set type: cell line
Association: gene-cell line associations by differential expression of genes across cell lines
Measurement: protein expression by mass spectrometry

Genes (352):
PGGT1B, RAVER1, TEX15, CEP41, SEPHS2, RAB11FIP4, HLA-E, PBLD, GIGYF1, CNOT2, ITPK1, PELI2, HMG20B, DNPH1, ARHGAP25, ATP5MJ, CPNE2, TGFB1I1, PXN, ESS2, INTS14, USP48, SLC38A7, STAP2, GATD1,
KRT3, MAP1A, GLDC, LYST, IRF2BPL, PRKAG2, YAF2, STX8, HAUS6, CWF19L2, LUC7L, GCC1, SLC3A2, MTRR, PACS1, EXOC8, IGF2R, MED13L, DSP, EIF4A3, TRIP4, VPS36, INTS8, TACC3, FBXL12,
BAIAP2, IPO5, SKA2, DVL2, AMFR, GSTA5, SERPINH1, RAPH1, USP19, HNRNPA1, PTP4A1, GTF2A2, THNSL1, JAG1, DDT, ALDOA, TLCD3A, CACUL1, RPS6KB1, IMPA1, GTF2H5, HLA-DRB3, ZNHIT2, DDX47, EIF5A,
CCNY, TPMT, PUM3, HMGB3, EIF2B4, MEMO1, TEFM, MAML1, PPP1R21, ARSB, TRIQK, CAVIN2, GTF2F1, CDKL5, CTR9, WDR1, WDFY2, TUSC1, CNTNAP1, ANKRD13A, FOSL1, THAP12, OPTN, RDH10, RLIG1,
USP24, SNRNP48, ZNF608, SMN1, ITGB6, RPL19, ZNF579, VMA22, TOP2A, VMA12, YY1, CWC25, ZFYVE27, HYCC1, STK10, DTYMK, GCFC2, PITHD1, OTUD4, LAMB1, OSBPL11, ZNF592, TEAD3, EPHB4, TAB3,
IFIT1, CHD1L, AKR1D1, PFDN4, FLRT3, BTN3A3, SEC22A, TRPC4, AMOT, HECTD1, OFD1, SMYD5, CNN3, TRAPPC4, RAB1B, ANKS1A, VKORC1, TRPC1, AMBRA1, IRF2BP1, NUDCD2, SETD1B, BRD7, KRT2, PIP4K2A,
IPO11, KRT72, TEX10, MCUR1, PRPF8, RAB32, NFKBIB, ZBTB33, LTN1, RPL27A, MPV17L2, NEDD1, ALMS1, CMIP, IFNAR1, DIAPH2, CCDC22, METTL2B, ATN1, SPATS2, MGAT2, POLD1, RBBP7, ATP5PD, CALML3,
GSS, DTX2, COQ10A, HEATR3, RMDN2, POMGNT2, AJUBA, GABPA, LRCH3, BIRC6, CHP1, PDCD4, RPS17, HPS6, LARP1B, VPS26B, TRAPPC13, MME, DENND1A, HSPD1, BAG3, THRAP3, ZNF516, DRG2, FGFR1,
GNB3, ARHGAP21, FKBP15, TBPL1, RECQL, TAFAZZIN, MTCL2, KRT6A, CEP170B, CENPM, LYAR, ADSL, JADE1, RALGAPA1, WDR41, ARMH3, RHOD, RAPGEF6, CPM, SAMD4B, FER, HNRNPA2B1, KRT8, DNAJC16, CDK5RAP1,
ATP6V0A1, RAB25, CLSTN1, ATP1A3, KDM3A, POLD3, RAB27A, ARFGAP3, RAVER2, KEAP1, POLR2B, DCTPP1, PDCL3, SND1, ARHGAP5, ZBTB10, FAM111A, PLCG2, QTRT1, PRRC2C, ETFA, IRAG2, DXO, SRPRB, MAP3K2,
DYNC1LI1, RCOR1, TUBB4B, CSTB, GMPPB, PDE4DIP, PRUNE2, USF2, IGHM, USP8, SH3GLB1, CGN, UBE2V1, LSM3, LDLR, LAMB2, KRT18, GGA3, LRRC8B, KAT6A, ATG16L1, SFI1, SDF2, DIDO1, SHPRH,
RRN3, THUMPD3, CCDC71L, RRP1, SRSF3, ATG2B, MIS12, USO1, SEH1L, AK4, CAMK2G, NACC1, KHNYN, GPS2, CFDP1, DLG2, GDPGP1, PRPF39, NCAPG2, FNBP1, AHCY, HUS1, ARL6IP6, DCP2, ARSA,
STARD3, GLMN, DAP3, CDC40, EDEM3, CDC27, RBM26, TBC1D13, MED31, GATAD2B, C2CD5, POFUT1, KRIT1, NOPCHAP1, DNAH5, VANGL1, RAF1, NIF3L1, BCAS1, ASAP2, FRRS1, YTHDF2, SPC25, AHNAK, AFG2B,
DDX50, ZFP36L2, ACSS3, ETFDH, FAM120A, EIF2AK2, SETD1A, STK24, ATG3, PSG3, CNNM2, RPS15A, RPP25, ALAD, TTI1, SERPINB8, GIT1, BACH2, MYL4, WWOX, AFF3, GMPR2, SSU72, CLPP, STAU2,
OSTF1, PLEC
